Organism: Homo sapiens
Source: Harmonizome dataset DISEASES Text-mining Gene-Disease Association Evidence Scores
Set type: disease
Association: gene-disease associations from automated text-mining of biomedical literature
Measurement: association by text-mining

Genes (44):
- PYGM (glycogen phosphorylase, muscle associated)
- PYGL (glycogen phosphorylase L)
- PYGB (glycogen phosphorylase B)
- AMPD1 (adenosine monophosphate deaminase 1)
- PFKM (phosphofructokinase, muscle)
- PGAM2 (phosphoglycerate mutase 2)
- BPGM (bisphosphoglycerate mutase)
- PGAM1 (phosphoglycerate mutase 1)
- GAA (alpha glucosidase)
- CPT2 (carnitine palmitoyltransferase 2)
- ACACB (acetyl-CoA carboxylase beta)
- PHKA1 (phosphorylase kinase regulatory subunit alpha 1)
- PRKAG3 (protein kinase AMP-activated non-catalytic subunit gamma 3)
- RBPMS (RNA binding protein, mRNA processing factor)
- MB (myoglobin)
- PRMT6 (protein arginine methyltransferase 6)
- AMPD3 (adenosine monophosphate deaminase 3)
- RBCK1 (RANBP2-type and C3HC4-type zinc finger containing 1)
- PRKAA2 (protein kinase AMP-activated catalytic subunit alpha 2)
- GBE1 (1,4-alpha-glucan branching enzyme 1)
- PGK1 (phosphoglycerate kinase 1)
- GYS1 (glycogen synthase 1)
- PIK3C2A (phosphatidylinositol-4-phosphate 3-kinase catalytic subunit type 2 alpha)
- ETFDH (electron transfer flavoprotein dehydrogenase)
- THOP1 (thimet oligopeptidase 1)
- CAMP (cathelicidin antimicrobial peptide)
- GSK3A (glycogen synthase kinase 3 alpha)
- CARM1 (coactivator associated arginine methyltransferase 1)
- ATP2A1 (ATPase sarcoplasmic/endoplasmic reticulum Ca2+ transporting 1)
- CKAP5 (cytoskeleton associated protein 5)
- GAMT (guanidinoacetate N-methyltransferase)
- DGUOK (deoxyguanosine kinase)
- GCG (glucagon)
- ACE (angiotensin I converting enzyme)
- AK1 (adenylate kinase 1)
- PRMT1 (protein arginine methyltransferase 1)
- MLX (MAX dimerization protein MLX)
- CA7 (carbonic anhydrase 7)
- SLC37A4 (solute carrier family 37 member 4)
- PGM1 (phosphoglucomutase 1)
- PPARGC1A (PPARG coactivator 1 alpha)
- YWHAQ (tyrosine 3-monooxygenase/tryptophan 5-monooxygenase activation protein theta)
- CCNA2 (cyclin A2)
- MYLK (myosin light chain kinase)

Gene list: glycogen storage disease v
OMIM mapping confirmed by DO. [SN]. (Human Disease Ontology, DOID_2746)
